Compounds and their targets, Probes & Drugs
Organism: Homo sapiens

PD232143: ALDH1A1 (biochemical pActivity 4.45)
PD232797: ALDH1A1 (biochemical pActivity 4.45)
Dipropyl phthalate: ALDH1A1 (biochemical pActivity 4.45)
PD230257: ALDH1A1 (biochemical pActivity 4.45); AMPC (biochemical pActivity 4.3)
PHENACYLAMINE HYDROCHLORIDE: ALDH1A1 (biochemical pActivity 4.45); CYP3A4 (biochemical pActivity 5.2); TAAR1 (cellular pActivity 5.55)
WAY-645967: ALDH1A1 (biochemical pActivity 4.45); FTL (biochemical pActivity 4.4)
WAY-345386: ALDH1A1 (biochemical pActivity 4.45); FTL (biochemical pActivity 4.5)
WAY-216774: ALDH1A1 (biochemical pActivity 4.45); GLA (biochemical pActivity 4.45)
PD233569: ALDH1A1 (biochemical pActivity 4.45); HSD17B10 (biochemical pActivity 4.6)
CL-207134: ALDH1A1 (biochemical pActivity 4.45); HSD17B10 (biochemical pActivity 4.6); AMPC (biochemical pActivity 6.5)
WAY-348743: ALDH1A1 (biochemical pActivity 4.45); KDM4E (biochemical pActivity 4.5)
PD061503: ALDH1A1 (biochemical pActivity 4.45); KDM4E (biochemical pActivity 4.55); HPGD (biochemical pActivity 4.55)
WAY-310947: ALDH1A1 (biochemical pActivity 4.45); LMNA (biochemical pActivity 4.8); FTL (biochemical pActivity 4.95)
SR 11302: ALDH1A1 (biochemical pActivity 4.45); MAPT (biochemical pActivity 4.45); FFP (biochemical pActivity 4.1)
PD225149: ALDH1A1 (biochemical pActivity 4.45); MAPT (biochemical pActivity 4.75); REP (covalent; biochemical pActivity 4.44)
Luminol: ALDH1A1 (biochemical pActivity 4.45); REP (biochemical pActivity 5.23); TGT (biochemical pActivity 4.44)
WAY-312566: ALDH1A1 (biochemical pActivity 4.45); RORC (biochemical pActivity 5.9); HPGD (biochemical pActivity 5.05)
PD234012: ALDH1A1 (biochemical pActivity 4.45); TGR (biochemical pActivity 4.45)
α-Hydroxyisobutyric acid: ALDH1A1 (biochemical pActivity 4.45); TSHR (biochemical pActivity 4.6)
PD158442: ALDH1A1 (biochemical pActivity 4.45); TSHR (biochemical pActivity 5.2)
GLYCIDYL METHACRYLATE: ALDH1A1 (biochemical pActivity 4.5)
WAY-389072: ALDH1A1 (biochemical pActivity 4.5)
WAY-300093: ALDH1A1 (biochemical pActivity 4.5)
WAY-311562: ALDH1A1 (biochemical pActivity 4.5)
PD227018: ALDH1A1 (biochemical pActivity 4.5)
PD227039: ALDH1A1 (biochemical pActivity 4.5)
PD230679: ALDH1A1 (biochemical pActivity 4.5)
PD231625: ALDH1A1 (biochemical pActivity 4.5); AMPC (biochemical pActivity 4.05)
PD231540: ALDH1A1 (biochemical pActivity 4.5); CYP1A2 (biochemical pActivity 5.6)
NICOTYRINE: ALDH1A1 (biochemical pActivity 4.5); CYP2A6 (biochemical pActivity 5.12); CYP2A13 (biochemical pActivity 5.17)
PD220738: ALDH1A1 (biochemical pActivity 4.5); CYP2C19 (biochemical pActivity 4.55); CYP1A2 (biochemical pActivity 5.15)
SODIUM SALICYLATE: ALDH1A1 (biochemical pActivity 4.5); HPGD (biochemical pActivity 4.55); KDM4E (biochemical pActivity 4.6)
WAY-307422: ALDH1A1 (biochemical pActivity 4.5); HPGD (biochemical pActivity 4.85)
WYE-176114: ALDH1A1 (biochemical pActivity 4.5); HSD17B10 (biochemical pActivity 4.5); HPGD (biochemical pActivity 4.55)
WAY-646944: ALDH1A1 (biochemical pActivity 4.5); KDM4E (biochemical pActivity 4.4)
PD226211: ALDH1A1 (biochemical pActivity 4.5); KDM4E (biochemical pActivity 4.7); TGR (biochemical pActivity 4.05)
PD230088: ALDH1A1 (biochemical pActivity 4.5); KMT2A (biochemical pActivity 5.05); GFER (biochemical pActivity 5.34)
AAPH: ALDH1A1 (biochemical pActivity 4.5); MAPT (biochemical pActivity 4.47); CYP3A4 (biochemical pActivity 4.4)
WAY-276416: ALDH1A1 (biochemical pActivity 4.5); NS1 (biochemical pActivity 4.9)
PD217273: ALDH1A1 (biochemical pActivity 4.5); SLC1A3 (cellular pActivity 5.04)
